Set: TG(22:0/22:2(13Z,16Z)/22:5(4Z,7Z,10Z,13Z,16Z))
Species: Homo sapiens
Database: Harmonizome dataset HMDB Metabolites of Enzymes
Link: http://www.hmdb.ca/metabolites/HMDB46773
Set type: metabolite
Association: protein-metabolite associations by manual literature curation
Measurement: association by literature curation

Genes (34):
APOA1, APOA4, APOA5, APOB, APOC3, APOE, CD36, CEL, CES1, CETP, CPT1A, CPT1B, CPT2, DGAT1, DGAT2, LIPA, LIPC, LIPE, LIPF, LIPG, LPL, MGLL, MOGAT1, MOGAT2, MOGAT3,
MTTP, P4HB, PLB1, PNLIP, PNLIPRP1, PNLIPRP2, PNPLA3, PNPLA4, SLC27A1
